Gene list: PMC10995750__F3
Species: Homo sapiens
Database: Harmonizome dataset PFOCR Pathway Figure Associations 2024
Description: Genes enriched in plasma membrane estrogen receptor signalling pathway (Pathway Figure Optical Character Recognition, )
Study: PMC10995750
Link: https://pfocr.wikipathways.org/figures/PMC10995750__F3.html
Set type: pathway
Association: protein-pathway associations extracted from figures in published literature
Measurement: association by literature curation

Genes (21):
- BAG1 (BAG cochaperone 1)
- CCND3 (cyclin D3)
- CSNK2A1 (casein kinase 2 alpha 1)
- FGR (FGR proto-oncogene, Src family tyrosine kinase)
- FOS (Fos proto-oncogene, AP-1 transcription factor subunit)
- GRB2 (growth factor receptor bound protein 2)
- JUN (Jun proto-oncogene, AP-1 transcription factor subunit)
- NCOA1 (nuclear receptor coactivator 1)
- NCOA2 (nuclear receptor coactivator 2)
- NCOA6 (nuclear receptor coactivator 6)
- NCOR1 (nuclear receptor corepressor 1)
- POU2F1 (POU class 2 homeobox 1)
- PPP2CA (protein phosphatase 2 catalytic subunit alpha)
- RB1 (RB transcriptional corepressor 1)
- RUNX1 (RUNX family transcription factor 1)
- SMAD3 (SMAD family member 3)
- SMARCA4 (SWI/SNF related BAF chromatin remodeling complex subunit ATPase 4)
- STAT1 (signal transducer and activator of transcription 1)
- TP53 (tumor protein p53)
- TRRAP (transformation/transcription domain associated protein)
- VDR (vitamin D receptor)
